Relations of Homo sapiens VESTAR in curated interaction databases, through Pathway Commons

VESTAR interacts with VIRMA (BioGRID) [PMID 29507755].